Organism: Danio rerio
Source: FishEnrichr library GO Cellular Component 2018
Set type: genes annotated to a Gene Ontology cellular component

Genes (33):
- alkbh5 (alkB homolog 5, RNA demethylase)
- cpsf6 (cleavage and polyadenylation specific factor 6)
- fam76b (family with sequence similarity 76 member B)
- glyr1 (glyoxylate reductase 1 homolog (Arabidopsis))
- mettl3 (methyltransferase like 3)
- ppih (peptidylprolyl isomerase H (cyclophilin H))
- ppp1r8a (protein phosphatase 1, regulatory subunit 8a)
- ppp1r8b (protein phosphatase 1, regulatory subunit 8b)
- rbm19 (RNA binding motif protein 19)
- rbm4.1 (RNA binding motif protein 4.1)
- si:dkey-17o15
- smu1a (SMU1 DNA replication regulator and spliceosomal factor a)
- srsf10a (serine and arginine rich splicing factor 10a)
- srsf10b (serine and arginine rich splicing factor 10b)
- srsf1a (serine and arginine rich splicing factor 1a)
- srsf1b (serine and arginine rich splicing factor 1b)
- srsf2a (serine and arginine rich splicing factor 2a)
- srsf2b (serine and arginine rich splicing factor 2b)
- srsf3a (serine and arginine rich splicing factor 3a)
- srsf3b (serine and arginine rich splicing factor 3b)
- srsf4 (serine and arginine rich splicing factor 4)
- srsf5b (serine and arginine rich splicing factor 5b)
- srsf6b (serine and arginine rich splicing factor 6b)
- srsf7a (serine and arginine rich splicing factor 7a)
- srsf7b (serine and arginine rich splicing factor 7b)
- srsf9 (serine and arginine rich splicing factor 9)
- trip12 (thyroid hormone receptor interactor 12)
- tut1 (terminal uridylyl transferase 1, U6 snRNA-specific)
- u2af2a (U2 small nuclear RNA auxiliary factor 2a)
- u2af2b (U2 small nuclear RNA auxiliary factor 2b)
- wtap (WT1 associated protein)
- zc3h14 (zinc finger CCCH-type containing 14)
- zgc:77262 (zgc:77262)

Gene list: nuclear speck (GO:0016607)
